Organism: Xenopus laevis
Source: Gene Ontology annotations
Aspect: cellular component
Evidence codes: IEA electronic annotation

Genes annotated directly (1):
- micu1.S: part of, IEA

Further genes annotated to more specific terms (19):
- cacng1.L
- cacnb4.S
- smdt1.S (single-pass membrane protein with aspartate-rich tail 1 S homeolog)
- cacna1c.S
- cacnb2.S
- cacnb1.L
- cacnb4.L
- cacnb2.L
- cacnb1.S
- fkbp1a.L (FKBP prolyl isomerase 1A L homeolog)
- cacnb3.L
- cacng4.S
- cacna1s.S
- cacnb3.S
- cacng4.L
- cacna1b.S
- cacng1.S
- cacna1i.L
- smdt1.L (single-pass membrane protein with aspartate-rich tail 1 L homeolog)

GO term: calcium channel complex
An ion channel complex through which calcium ions pass.
Identifier: GO:0034704
Parent terms: is a cation channel complex
Child terms with annotated genes: voltage-gated calcium channel complex (17); uniplex complex (2)
